PMC6547541-13059 2019 1713 MOESM2 ESM.xlsx-PageRank UP-Unnamed 40
Homo sapiens, Enrichr library Rummagene signatures

Study: PMC6547541
Set type: gene sets mined from supplementary tables of open-access papers
Resource: https://rummagene.com/

Labelled up (24):
- LARP1 (La ribonucleoprotein 1, translational regulator)
- MED19 (mediator complex subunit 19)
- MEF2C (myocyte enhancer factor 2C)
- PFDN5 (prefoldin subunit 5)
- PHB2 (prohibitin 2)
- PRKACA (protein kinase cAMP-activated catalytic subunit alpha)
- PRKD1 (protein kinase D1)
- PSMB5 (proteasome 20S subunit beta 5)
- PSMC2 (proteasome 26S subunit, ATPase 2)
- PTGIS (prostaglandin I2 synthase)
- RPS6KA5 (ribosomal protein S6 kinase A5)
- SERPINE2 (serpin family E member 2)
- SNAI2 (snail family transcriptional repressor 2)
- SOX12 (SRY-box transcription factor 12)
- SSBP4 (single stranded DNA binding protein 4)
- STK40 (serine/threonine kinase 40)
- TCEAL1 (transcription elongation factor A like 1)
- TCF21 (transcription factor 21)
- TEAD3 (TEA domain transcription factor 3)
- TRIM6 (tripartite motif containing 6)
- TSPYL2 (TSPY like 2)
- TWIST1 (twist family bHLH transcription factor 1)
- VWC2L (von Willebrand factor C domain containing 2 like)
- YBX1 (Y-box binding protein 1)
